Organism: Canis lupus familiaris
Source: Gene Ontology annotations
Aspect: biological process
Evidence codes: IEA electronic annotation

Genes annotated directly (3):
- SYCE1: involved in, IEA
- SYCE1L: involved in, IEA
- FBXO47 (F-box protein 47): involved in, IEA

Further genes annotated to more specific terms (13):
BAG6, C14orf39, C1orf146, HORMAD1, HORMAD2, MEIOC, SYCE2, SYCE3, SYCP1, TEX11, TEX12, TEX15, TRIP13

GO term: synaptonemal complex organization
A process that is carried out at the cellular level which results in the assembly, arrangement of constituent parts, or disassembly of a synaptonemal complex. A synaptonemal complex is a proteinaceous scaffold formed between homologous chromosomes during meiosis.
Identifier: GO:0070193
Synonyms: synaptonemal complex organisation
Parent terms: is a chromosome organization
Child terms with annotated genes: synaptonemal complex assembly (15)
